xrcc4
Homo sapiens, Harmonizome dataset GeneRIF Biological Term Annotations

X-ray repair complementing defective repair in Chinese hamster cells 4. The protein encoded by this gene functions together with DNA ligase IV and the DNA-dependent protein kinase in the repair of DNA double-strand break by non-homologous end joining and the completion of V(D)J recombination events. The non-homologous end-joining pathway is required both for normal development and for suppression of tumors. This gene functionally complements XR-1 Chinese hamster ovary cell mutant, which is impaired in DNA double-strand breaks produced by ionizing radiation and restriction enzymes. Alternative transcription initiation and alternative splicing generates several transcript variants. [provided by RefSeq, Sep 2008] (NCBI Entrez Gene Database, 7518)

Set type: biological term
Association: gene-biological term associations from literature-supported statements describing functions of genes
Measurement: association by literature curation

Genes (20):
APLF, CDKN2A, DCLRE1C, ERCC2, ERCC5, LIG4, NBN, NHEJ1, OGG1, PNKP, POLL, PRKDC, RBBP8, SUMO1, XPC, XRCC1, XRCC2, XRCC3, XRCC4, XRCC5
